Disease: pseudopseudohypoparathyroidism
Species: Homo sapiens
Database: GenCC gene-disease validity submissions
Identifier: MONDO:0012912

Genes (1):
- GNAS (GNAS complex locus): moderate (autosomal dominant, Ambry Genetics); strong (autosomal dominant, Labcorp Genetics (formerly Invitae)) PMID:20427508 PMID:23281139; supportive (autosomal dominant, Orphanet)
